Structure: lateral vestibular nucleus
Species: Mus musculus
Database: Alliance of Genome Resources curated wild-type expression
Identifier: EMAPA:36643
Parent terms: is a vestibular nucleus
Aspect: anatomical structure

Genes expressed here (3):
- Eno2 (enolase 2, gamma neuronal): (TS28, immunohistochemistry) PMID:10936208
- Hapln4 (hyaluronan and proteoglycan link protein 4): (TS28, immunohistochemistry) PMID:14550776
- Npc1 (NPC intracellular cholesterol transporter 1): (TS28, RNA in situ) PMID:10936208
